squalene synthase [NAD(P)H] activity
Homo sapiens, Gene Ontology annotations

Catalysis of the reaction: 2 (2E,6E)-farnesyl diphosphate + H+ + NAD(P)H = 2 diphosphate + NAD(P)+ + squalene.

Identifier: GO:0051996
Synonyms: presqualene synthase activity; presqualene-diphosphate synthase activity; squalene synthase activity
Parent terms: is a prenyltransferase activity
Aspect: molecular function
Evidence codes: EXP inferred from experiment; IBA biological aspect of ancestor; IEA electronic annotation

Genes annotated directly (1):
- FDFT1 (farnesyl-diphosphate farnesyltransferase 1): enables, EXP PMID:10896663; IEA; IBA
